PMC8093144-Table 4.docx-0-Table-4 Unique Skeleton Proteins In Cytoplasmic AR Pull-Down Proteins Of LNCaP-AI Cells
Homo sapiens, Enrichr library Rummagene signatures

Study: PMC8093144
Set type: gene sets mined from supplementary tables of open-access papers
Resource: https://rummagene.com/

Labelled down (14):
ACTA1 ACTR1A ACTR3 FLNA FLNB KIF15 KIF5B LCP1 MAPRE1 MYH10 MYH14 MYO1C MYO6 SEPTIN4
